# Growth

Organism: Homo sapiens
Source: Enrichr library PhenGenI Association 2021
Set type: genes mapped to variants associated with a trait
Resource: https://www.ncbi.nlm.nih.gov/gap/phegeni

Genes (21):
- BLTP3A (bridge-like lipid transfer protein family member 3A)
- BTNL2 (butyrophilin like 2)
- CRADD (CARD and death domain containing adaptor protein)
- DLEU7 (deleted in lymphocytic leukemia 7)
- DNAJC27 (DnaJ heat shock protein family (Hsp40) member C27)
- FPGT-TNNI3K (FPGT-TNNI3K readthrough)
- HACE1 (HECT domain and ankyrin repeat containing E3 ubiquitin protein ligase 1)
- HLA-DRA (major histocompatibility complex, class II, DR alpha)
- HLA-S (major histocompatibility complex, class I, S (pseudogene))
- LIN28B-AS1 (LIN28B antisense RNA 1)
- MICA (MHC class I polypeptide-related sequence A)
- MIR8081 (microRNA 8081)
- PRKG2 (protein kinase cGMP-dependent 2)
- RASGEF1B (RasGEF domain family member 1B)
- RPL34P26 (ribosomal protein L34 pseudogene 26)
- SLC25A6P5 (solute carrier family 25 member 6 pseudogene 5)
- SOCS2 (suppressor of cytokine signaling 2)
- THAP12P2 (THAP domain containing 12 pseudogene 2)
- TNNI3K (TNNI3 interacting kinase)
- VGLL3 (vestigial like family member 3)
- ZNF483 (zinc finger protein 483)
